GO term: acyl-CoA dehydrogenase activity
Species: Danio rerio
Database: Gene Ontology annotations
Description: Catalysis of the reaction: a 2,3-saturated acyl-CoA + H+ oxidized [electron-transfer flavoprotein] = a (2E)-enoyl-CoA + reduced [electron-transfer flavoprotein].
Identifier: GO:0003995
Synonyms: acyl CoA dehydrogenase activity; acyl coenzyme A dehydrogenase activity; acyl-CoA reductase activity
Parent terms: is a oxidoreductase activity, acting on the CH-CH group of donors, with a flavin as acceptor
Child terms with annotated genes: glutaryl-CoA dehydrogenase activity (1); short-chain fatty acyl-CoA dehydrogenase activity (1); medium-chain fatty acyl-CoA dehydrogenase activity (1)
Aspect: molecular function
Evidence codes: IBA biological aspect of ancestor; IEA electronic annotation

Genes annotated directly (3):
- acadm (acyl-CoA dehydrogenase medium chain): enables, IEA
- acadsb (acyl-CoA dehydrogenase short/branched chain): enables, IEA; IBA
- gcdhb (glutaryl-CoA dehydrogenase b): enables, IEA
